microRNA set: RGS14
Species: Homo sapiens
Database: miEAA, miRTarBase mature

microRNAs (1):
- hsa-miR-128-3p
